regulation of establishment of blood-brain barrier
Rattus norvegicus, Gene Ontology annotations

Any process that modulates the rate, frequency or extent of the establishment of the blood-brain barrier, a selectively permeable structural and functional barrier that exists between the capillaries and the brain.

Identifier: GO:0090210
Synonyms: regulation of establishment of BBB
Parent terms: is a regulation of cell development
Regulates: regulates establishment of blood-brain barrier
Child terms with annotated genes: negative regulation of establishment of blood-brain barrier (2)
Aspect: biological process
Evidence codes: IEA electronic annotation; ISO sequence orthology

Genes annotated directly (2):
- Adgra2 (adhesion G protein-coupled receptor A2): acts upstream of or within, ISO | involved in, ISO
- Reck (reversion-inducing-cysteine-rich protein with kazal motifs): involved in, IEA; ISO

Further genes annotated to more specific terms (2):
Ttpa Trpv1
